# dUTP diphosphatase activity (GO:0004170)

Organism: Homo sapiens
Source: miEAA, GO Annotations indirect mature

microRNAs (8):
hsa-miR-1226-3p, hsa-miR-193b-3p, hsa-miR-19a-3p, hsa-miR-19b-3p, hsa-miR-26b-5p, hsa-miR-34a-5p, hsa-miR-375-3p, hsa-miR-744-5p
